Organism: Homo sapiens
Source: ChEA3, GTEx co-expression library
Content: the 300 genes whose expression follows the factor's most closely across GTEx samples

Co-expressed genes (300):
SERP2, ABHD8, GNG3, STK32C, BRSK1, RAB3A, RNFT2, CALM3, DPF1, TAGLN3, CDIP1, SULT4A1, RAB6B, ZNF428, CEND1, PRKAR1B, SNPH, PHF24, NRSN2, GDAP1L1, FSD1, MAP1A, FAIM2, CSMD1, FBLL1,
EVI5L, CHRNB2, NYAP1, REEP2, PACSIN1, SMIM10L2B, ATCAY, CASKIN1, RNF208, STOML1, STMN3, ERI3, PNMA3, MAP3K10, RUNDC3A, KIF3C, SYNGR3, CLEC2L, CACNG7, MAP7D2, CCDC106, FDX2, ADGRB2, KIF1A, HSD11B1L,
PNMA8B, JPH3, C1orf216, HABP4, ACOT7, TCEAL5, CDK5, CEP15, FAM120A2P, APBA1, TCEA2, DLG4, MAPK10, RIMKLA, BMERB1, CCDC184, SEPTIN3, LRRC4B, GAP43, SYT3, SYN1, GRIN1, SCAMP5, PDZD4, FXYD7,
NGRN, ASPNAT, RIMS4, CA11, DLGAP3, C2orf80, HAR1B, MORN4, PPP2R2B, CTNNA2, SVOP, ELFN2, ZDHHC22, TUSC2, CCDC92, LINGO1, MGAT5B, TMEM59L, PPP1R3F, CPLX1, ADGRA1, SYP, BRINP1, NRG3, SNTG1,
FRS3, VAMP2, ATP6V0E2, NANOS3, LINC01122, CDK5R2, KCNIP4, SV2A, DLGAP2, SEPTIN5, DCTN1, CELF4, MOAP1, CDK5R1, UBE2M, TRIM37, MLLT11, NRSN1, PNMA8A, ATP1A3, SNCB, LIN28B-AS1, SMIM45, FBXO41, INA,
TTBK1, DEAF1, CACNG3, CELF5, GRIA3, BEX5, CHCHD6, ADGRB1, DYNLL2, SNX32, CALM2, ANKRD24, MAP6, KCNH3, MAPT, GNAO1, RNF157, NPM2, PGBD5, LMTK3, MAPRE3, NR4A2, BRINP2, CNNM1, EPB41L1,
ASTN1, BTRC, ARL3, MIR124-2HG, UCHL1, MAGEE1, KIF3A, GLRB, RGS7, NUDCD3, KIFAP3, MAPK8IP2, CTXN2, PHYHIPL, BTBD8, NSF, CAMTA1, TPPP, ARNT2, NCS1, PLPPR5, OLFM1, PIANP, GDI1, KCNQ2,
ELAVL2, LANCL2, B4GAT1, CLIP3, TCEAL6, CADM2, NAP1L2, APC2, KIF5A, ACSL6, BEX1, FRMPD4, KCNK4, NOL4, FOXG1, NAPB, KCNAB2, MYT1L, SMIM10L2A, HCN2, LRRTM2, LIMK1, KCNJ4, NKIRAS1, KIAA0319,
RALYL, PPFIA2, LRFN2, CPNE6, TCEAL2, FAM169A, APBA2, ELAVL4, CHN1, HECW1, DLG2, AP3M2, MAP1LC3A, RPH3A, WSB2, IDS, CHST10, CIT, C11orf87, PNMA6A, PCYT1B, ABCB9, CAMK2N1, GABBR2, SERGEF,
MAP2, JPH4, ASIC2, NALF1, RTN3, RIMS3, DOC2A, PNMA1, SYN2, ZER1, ADORA1, ITPKA, TMEM132D, CNTNAP2, PELI3, TUBB2A, SYNJ1, CTNND2, WASF1, BEX4, ERC2, FAM171A2, DPP10, HPCAL4, BEX2,
SYN3, TTC9B, NRGN, GDPD1, DYNC1I1, LINC01574, KIAA1549L, VSTM2B, TMEM240, PRRT3, PPP4R4, CDH8, MPP2, COL26A1, KRT222, PODXL2, PITHD1, FAM241B, JAKMIP1, BRD3OS, ACTL6B, PRRT1, ATP6V0A1, MLF2, ARHGDIG,
GRIA2, PABPC1L2B, PPP2R2C, AGBL4, AMZ2P1, SYT11, KCNF1, NAP1L5, LINC01234, ACTR3B, MEGF8, ZNF365, STMN1, CALM1, SOHLH1, RASL10A, GDAP1, PTPRD-DT, LASP1NB, PABPC1L2A, TMEM130, GRM7, FAM81A, KBTBD11, IQSEC2

Transcription factor: PIN1 (peptidylprolyl cis/trans isomerase, NIMA-interacting 1)
